TEAD1 (TEA domain transcription factor 1)
Homo sapiens, ChEA3 tissue library, muscle

Content: genes co-expressed with the factor in samples of this tissue

Co-expressed genes (300):
ICE1, APC, MED13L, BRD10, HIPK1, RFX7, MED13, HIPK3, USP47, KLF12, ATG2B, GSK3B, ROCK2, SMAD4, DST, BLTP1, LMBRD2, DPP8, RAB11FIP1P1, DYRK1A, SETD2, PCM1, NHLRC2, KIAA0232, SGCD,
ZNF106, ANO6, WDR7, CLOCK, HOOK3, GPATCH2L, SIM1, FBXO30, LNPEP, DICER1, ASH1L, HCFC2, FRY, DMD, ZNF507, VEZT, IKZF2, ZNF510, YTHDC2, USP24, KIF1B, UBN2, CEP112, PIK3CA, IBTK,
TOGARAM1, AKAP6, USP9X, BICRAL, ZBTB20, DYRK2, CEP350, PTPN4, MSI2, PCNX1, ZEB1, DDI2, CACUL1, OTUD4, INPP4B, ELK4, USF3, UBE3A, CAMSAP2, HECTD1, KMT2C, NR2C2, KPNA4, RALGAPA1, ZNF407,
WDFY3, PYGO1, SYNPO2, SETD7, ZBED6, USP34, UBR2, HELZ, TPP2, CPLANE1, PHC3, GOLGA4, SPG11, UBR3, USP32, CLASP1, VPS13D, MTMR9, RC3H1, VPS13A, ATXN7, ATF7IP, ZNF780B, ZNF782, RANBP2,
SNX13, BORCS5, PRKAA2, ALS2, TNRC6B, ATXN1, ARFGEF1, AKAP9, SH3GLB1, SOS2, SPPL2A, ASXL2, ZBTB44, MAPK8, BRWD1, ERBIN, KLHL24, ZNF236, FSD1L, PDE4D, PSME4, TNKS2, CRYBG3, RICTOR, CLASP2,
UBR1, HERC1, CAPN7, CCSER2, NAA25, FBXL4, PPM1A, ZNF652, REV1, QKI, MLH3, ZNF248, CHD9, B3GALNT2, ZNF33A, VPS13C, PCMTD1, AC013461.1, PTPN14, MDN1, INPP4A, ARHGEF12, MYO9A, RTTN, DMXL1,
CDV3, PALS1, DOP1A, TDRD3, SP4, ATP8A1, CEP85L, SORT1, LRP6, FBXW7, JAK2, UBR5, NCOA2, MBNL1, N4BP2L2, RMND5A, TULP4, FYTTD1, MAP4K3, RIF1, KTN1, USP25, FGD4, MAP4, ARHGAP10,
RORA, SCAF8, PIAS2, MAP3K2, TTN, TUT4, LCOR, ZFX, PPM1L, MEF2C, MPP7, TMEM131, CEP68, TTC21B, EIF4EBP2, TCP11L2, RP11-213G2.3, SSH2, SACS, PTPRQ, PAFAH1B1, TSC1, CPEB4, ACOX1, RPS6KA3,
GIGYF2, ARHGEF6, FOXJ3, AP1G1, APPL1, MRTFB, PRH2, ATP8A2P2, RALGAPB, ZC3H12C, SIX4, ESR1, RBL2, HECTD4, ZNF577, SLC8A3, PRDM2, PTPN11, MBNL2, VEZF1, ALMS1, SOS1, PPP1R9A, TTBK2, ZBTB43,
NR1D2, BMP2KL, EFR3A, DENND1B, ANKAR, NF1, SETBP1, PIK3R4, EGF, ZYG11B, STRN3, BIRC6, NRIP1, NEB, TATDN2P3, ARMC8, TMEM170B, ATAD2B, INO80D, TAS2R30, CNOT6L, MRPS30, VWA8, XRN1, RALGAPA1P1,
RB1CC1, TMCC1, AC107081.1, GPBP1L1, HIVEP2, MBD5, MTX3, PCF11, RALGAPA2, RBAK, ZC3H6, NR3C1, ZSCAN29, ZNF776, TEX2, SLCO5A1, WNK1, CARF, ERCC6L2, ADAM20, NFIA, ADRB2, SLMAP, OPA1, CSDE1,
BPTF, PPP2R3A, VCPIP1, SPAG9, TMEM14EP, DNAJC16, ZNF398, TAS2R13, GREB1L, FNIP1, AC096949.1, KANSL1L, ZNF91, KCNN3, CLIP1, DOCK4, MAP2K6, ANO5, SCAF11, PPP1R3A, ARPP21, USP13, CMYA5, ZDBF2, SNX27
